# protein deglycase activity

Organism: Pseudomonas aeruginosa PAO1
Source: Gene Ontology annotations
Aspect: molecular function
Evidence codes: IEA electronic annotation

Catalysis of the removal of a sugar or dicarbonyl from a glycated L-arginine, L-lysine or L-cysteine residue within proteins that have been attacked and modified by glyoxal or 2-oxopropanal.

Genes annotated directly (1):
- PA1135 (molecular chaperone Hsp31/glyoxalase): enables, IEA

Identifier: GO:0036524
Synonyms: glyoxylase III
Parent terms: is a hydrolase activity, acting on carbon-nitrogen (but not peptide) bonds, in linear amides; is a catalytic activity, acting on a protein
